STYXL1 (Homo sapiens): relations recorded in curated interaction databases

STYXL1 interacts with ACTA1 (IntAct/BioGRID) [PMID 27880917]; AFG3L2 (BioGRID) [PMID 28675297]; AIP (BioGRID) [PMID 28675297]; APEX1 (BioGRID) [PMID 28986522]; ARMC8 (BioGRID) [PMID 33961781]; ATF2 (BIND) [PMID 15546613]; ATXN1 (BioGRID) [PMID 29852174]; ATXN10 (IntAct/BioGRID) [PMID 17353931]; CCT4 (BioGRID) [PMID 28675297]; CCT5 (BioGRID) [PMID 28675297]; CCT7 (BioGRID) [PMID 28675297]; DDOST (IntAct) [PMID 17353931]; DDX19A (BioGRID) [PMID 28675297]; E2F1 (BIND) [PMID 11799067]; E2F4 (BIND) [PMID 11799067, 15525513, 15782160]; EHD4 (IntAct/BioGRID) [PMID 17353931]; EVPL (BioGRID) [PMID 28675297]; FLI1 (BIND) [PMID 15735734]; GALK1 (BioGRID) [PMID 28675297]; GCM1 (BIND) [PMID 15864327]; HECTD1 (BioGRID) [PMID 28675297]; HNF4A (BIND) [PMID 14988562]; HNRNPL (BioGRID) [PMID 28611215]; HSPD1 (BioGRID) [PMID 28675297]; IDI1 (BioGRID) [PMID 28675297].
STYXL1 interacts with IRAK1 (BioGRID) [PMID 28675297]; JUN (BIND) [PMID 15546613]; KMT2A (BIND) [PMID 15960974]; MAX (BIND) [PMID 12808131]; MYC (BIND) [PMID 12808131]; MYO1B (IntAct/BioGRID) [PMID 27880917]; MYO1C (IntAct/BioGRID) [PMID 27880917]; NEB (IntAct) [PMID 17353931]; PFDN5 (BioGRID) [PMID 28675297]; PGM3 (BioGRID) [PMID 28675297]; POLR2A (BIND) [PMID 15899964]; PPL (BioGRID) [PMID 28675297]; PSPH (IntAct/BioGRID) [PMID 17353931]; RBL2 (BIND) [PMID 15525513]; RIGI (BioGRID) [PMID 32513696]; RPS29 (IntAct/BioGRID) [PMID 17353931]; SAMHD1 (BioGRID) [PMID 28675297]; SCO2 (BioGRID) [PMID 28675297]; SIM2 (BIND) [PMID 11782478]; SLC3A2 (BioGRID) [PMID 28675297]; SMC1A (IntAct/BioGRID) [PMID 17353931]; SPTAN1 (IntAct/BioGRID) [PMID 27880917]; SPTBN1 (IntAct/BioGRID) [PMID 27880917]; SRPRB (IntAct) [PMID 17353931]; STIP1 (BioGRID) [PMID 28675297].
STYXL1 interacts with SUZ12 (BIND) [PMID 15225548]; TAF1 (BIND) [PMID 12808131, 15899964]; TGFBR1 (BIND/HPRD) [PMID 15761153]; TLE5 (IntAct/BioGRID) [PMID 17353931]; TRIM54 (IntAct/BioGRID) [PMID 31391242]; UMPS (BioGRID) [PMID 28675297]; UNC45A (BioGRID) [PMID 28675297]; VBP1 (BioGRID) [PMID 28675297]; VCP (BioGRID) [PMID 28675297]; VIM (IntAct/BioGRID) [PMID 27880917].